Organism: Arabidopsis thaliana
Source: Gene Ontology annotations
Aspect: molecular function
Evidence codes: IBA biological aspect of ancestor

Genes annotated directly (1):
- AT5G56900 (CwfJ-like family protein / zinc finger (CCCH-type) family protein): enables, IBA

GO term: RNA lariat debranching enzyme activator activity
Binds to and increases the activity of an RNA lariat debranching enzyme.
Identifier: GO:0061632
Parent terms: is a ribonuclease activator activity
